# PMC4498179-srep11671-s1.pdf-146-BUB1B BUB1B

Organism: Homo sapiens
Source: Enrichr library Rummagene kinases
Set type: gene sets mined from supplementary tables of open-access papers
Resource: https://rummagene.com/

Genes (54):
- ARHGAP11A (Rho GTPase activating protein 11A)
- AURKA (aurora kinase A)
- AURKB (aurora kinase B)
- BIRC5 (baculoviral IAP repeat containing 5)
- BUB1 (BUB1 mitotic checkpoint serine/threonine kinase)
- CCNB1 (cyclin B1)
- CCNE1 (cyclin E1)
- CDCA2 (cell division cycle associated 2)
- CDK1 (cyclin dependent kinase 1)
- CENPF (centromere protein F)
- CENPL (centromere protein L)
- EZH2 (enhancer of zeste 2 polycomb repressive complex 2 subunit)
- FOXM1 (forkhead box M1)
- GEN1 (GEN1 structure-specific endonuclease)
- GINS1 (GINS complex subunit 1)
- GINS2 (GINS complex subunit 2)
- H2AC4 (H2A clustered histone 4)
- H2AC8 (H2A clustered histone 8)
- H2BC5 (H2B clustered histone 5)
- H3C13 (H3 clustered histone 13)
- H3C14 (H3 clustered histone 14)
- H3C15 (H3 clustered histone 15)
- HELLS (helicase, lymphoid specific)
- HSPD1 (heat shock protein family D (Hsp60) member 1)
- KIF14 (kinesin family member 14)
- KIF2C (kinesin family member 2C)
- KIF4A (kinesin family member 4A)
- KIF4B (kinesin family member 4B)
- KIFC1 (kinesin family member C1)
- MAD2L1 (mitotic arrest deficient 2 like 1)
- MCM4 (minichromosome maintenance complex component 4)
- ORC6 (origin recognition complex subunit 6)
- PCLAF (PCNA clamp associated factor)
- PCNA (proliferating cell nuclear antigen)
- PLK1 (polo like kinase 1)
- PMCH (pro-melanin concentrating hormone)
- PMCHL1 (pro-melanin concentrating hormone like 1 (pseudogene))
- PMCHL2 (pro-melanin concentrating hormone like 2 (pseudogene))
- POLQ (DNA polymerase theta)
- PRKDC (protein kinase, DNA-activated, catalytic subunit)
- PTTG1 (PTTG1 regulator of sister chromatid separation, securin)
- PTTG2 (pituitary tumor-transforming 2)
- PTTG3P (pituitary tumor-transforming 3, pseudogene)
- RACGAP1 (Rac GTPase activating protein 1)
- RAD51AP1 (RAD51 associated protein 1)
- RAD54B (RAD54 homolog B)
- SAPCD2 (suppressor APC domain containing 2)
- SKA1 (spindle and kinetochore associated complex subunit 1)
- STIL (STIL centriolar assembly protein)
- TICRR (TOPBP1 interacting checkpoint and replication regulator)
- TPX2 (TPX2 microtubule nucleation factor)
- TTK (TTK protein kinase)
- UBE2C (ubiquitin conjugating enzyme E2 C)
- ZIC2 (Zic family zinc finger 2)

Study: PMC4498179
